Organism: Xenopus tropicalis
Source: Alliance of Genome Resources disease annotations
Evidence codes: IEA electronic annotation

Associated genes (7):
- aspa (aspartoacylase): implicated via orthology, IEA based on Aspa (Rno)
- fus (FUS RNA binding protein): implicated via orthology, IEA based on FUS (Hsa)
- hcn1 (hyperpolarization activated cyclic nucleotide gated potassium channel 1): implicated via orthology, IEA based on Hcn1 (Rno)
- hnmt (histamine N-methyltransferase): implicated via orthology, IEA based on HNMT (Hsa)
- kcnn2 (potassium channel, calcium activated intermediate/small conductance subfamily N alpha, member 2): implicated via orthology, IEA based on Kcnn2 (Rno)
- kcns2 (potassium voltage-gated channel modifier subfamily S member 2): implicated via orthology, IEA based on KCNS2 (Hsa)
- mapt (microtubule associated protein tau): implicated via orthology, IEA based on MAPT (Hsa)

Further genes annotated to more specific terms (1):
- tenm4 (teneurin transmembrane protein 4)

Disease: essential tremor
A movement disorder that causes involuntary tremors, especially in the hands. It occurs alone without other neurological signs and symptoms.
Identifier: DOID:4990
Synonyms: benign essential tremor; benign essential tremors; essential tremors; familial tremor; familial tremors; hereditary essential tremor
Parent terms: is a Tremor
Child terms with annotated genes: essential tremor 4 (1); essential tremor 5 (1)
